# decreased susceptibility to pharmacologically induced seizures

Organism: Mus musculus (genes given as human orthologs)
Source: Harmonizome dataset MPO Gene-Phenotype Associations
Set type: phenotype
Association: gene-phenotype associations from phenotyping studies of knockout mice
Measurement: association by various assays depending on phenotype

ability to withstand doses of pharmacological drugs that induce seizure activity in normal animals; exhibit a higher threshold to induce seizure activity (Mammalian Phenotype Ontology, MP_0002887)

Genes (26):
- CLCN3 (Cl-/H+ antiporter 3)
- GRM5 (glutamate metabotropic receptor 5)
- CHRNA5 (cholinergic receptor nicotinic alpha 5 subunit)
- SLC6A11 (solute carrier family 6 member 11)
- GRIA3 (glutamate ionotropic receptor AMPA type subunit 3)
- SLC7A8 (solute carrier family 7 member 8)
- NPY (neuropeptide Y)
- GRIN1 (glutamate ionotropic receptor NMDA type subunit 1)
- TRPC5 (transient receptor potential cation channel subfamily C member 5)
- PPP1R9B (protein phosphatase 1 regulatory subunit 9B)
- TRIM3 (tripartite motif containing 3)
- CHRNB4 (cholinergic receptor nicotinic beta 4 subunit)
- GABRG2 (gamma-aminobutyric acid type A receptor subunit gamma2)
- SEZ6 (seizure related 6 homolog)
- AKAP5 (A-kinase anchoring protein 5)
- FGF22 (fibroblast growth factor 22)
- CACNA1G (calcium voltage-gated channel subunit alpha1 G)
- SLC4A10 (solute carrier family 4 member 10)
- JUN (Jun proto-oncogene, AP-1 transcription factor subunit)
- GRIK2 (glutamate ionotropic receptor kainate type subunit 2)
- CKB (creatine kinase B)
- MAPK10 (mitogen-activated protein kinase 10)
- P2RX6 (purinergic receptor P2X 6)
- PANX1 (pannexin 1)
- MAPT (microtubule associated protein tau)
- SCN8A (sodium voltage-gated channel alpha subunit 8)

Link: http://www.informatics.jax.org/searches/Phat.cgi?id=MP:0002887
